Organism: Homo sapiens
Source: Gene Ontology annotations
Aspect: biological process
Evidence codes: IBA biological aspect of ancestor; IDA direct assay; ISS sequence or structural similarity

Genes annotated directly (8):
- MEGF11 (multiple EGF like domains 11): involved in, ISS
- TJP2 (tight junction protein 2): involved in, IDA (occurs in vascular associated smooth muscle cell) PMID:21679692
- CEACAM5 (CEA cell adhesion molecule 5): involved in, IDA PMID:10864933
- MIP (major intrinsic protein of lens fiber): involved in, IDA PMID:24120416
- CXADR (CXADR cell adhesion molecule): involved in, IDA PMID:11734628; IBA
- MEGF10 (multiple EGF like domains 10): involved in, IDA PMID:22407321
- XG (Xg glycoprotein (Xg blood group)): involved in, IBA
- CD99 (CD99 molecule (Xg blood group)): involved in, IBA

Further genes annotated to more specific terms (46):
- FERMT3 (FERM domain containing kindlin 3)
- GP6 (glycoprotein VI platelet)
- VCL (vinculin)
- FGB (fibrinogen beta chain)
- TLN1 (talin 1)
- RAP2B (RAP2B, member of RAS oncogene family)
- PEAR1 (platelet endothelial aggregation receptor 1)
- PLEK (pleckstrin)
- ITGB3 (integrin subunit beta 3)
- STXBP1 (syntaxin binding protein 1)
- FGG (fibrinogen gamma chain)
- CTNNA3 (catenin alpha 3)
- PPIA (peptidylprolyl isomerase A)
- ACTB (actin beta)
- HSPB1 (heat shock protein family B (small) member 1)
- CDHR2 (cadherin related family member 2)
- TYRO3 (TYRO3 protein tyrosine kinase)
- METAP1 (methionyl aminopeptidase 1)
- DSP (desmoplakin)
- GNAS (GNAS complex locus)
- FIBP (FGF1 intracellular binding protein)
- GATA1 (GATA binding protein 1)
- FLNA (filamin A)
- STXBP3 (syntaxin binding protein 3)
- PDGFRA (platelet derived growth factor receptor alpha)
- JUP (junction plakoglobin)
- ACTG1 (actin gamma 1)
- DSG2 (desmoglein 2)
- MYL12A (myosin light chain 12A)
- DSC2 (desmocollin 2)
- CSRP1 (cysteine and glycine rich protein 1)
- BLOC1S4 (biogenesis of lysosomal organelles complex 1 subunit 4)
- CDHR5 (cadherin related family member 5)
- SLC6A4 (solute carrier family 6 member 4)
- ILK (integrin linked kinase)
- P2RY12 (purinergic receptor P2Y12)
- CLIC1 (CLIC family member 1)
- PKP2 (plakophilin 2)
- PIK3CB (phosphatidylinositol-4,5-bisphosphate 3-kinase catalytic subunit beta)
- FGA (fibrinogen alpha chain)
- ENTPD1 (ectonucleoside triphosphate diphosphohydrolase 1)
- HBB (hemoglobin subunit beta)
- MYL9 (myosin light chain 9)
- TUBB1 (tubulin beta 1 class VI)
- UBASH3B (ubiquitin associated and SH3 domain containing B)
- PIK3CG (phosphatidylinositol-4,5-bisphosphate 3-kinase catalytic subunit gamma)

GO term: homotypic cell-cell adhesion
The attachment of a cell to a second cell of the identical type via adhesion molecules.
Identifier: GO:0034109
Parent terms: is a cell-cell adhesion
Child terms with annotated genes: platelet aggregation (38); cardiac muscle cell-cardiac muscle cell adhesion (7); intermicrovillar adhesion (2)
